# decreased spleen iron level

Organism: Rattus norvegicus
Source: Rat Genome Database, Mammalian Phenotype annotations

reduction in the amount of iron present in the spleen tissue

Genes whose perturbation gives this phenotype (1):
- Cp (ceruloplasmin): PMID:31560858

Identifier: MP:0008808
Synonyms: decreased spleen iron load; decreased splenic iron level
Parent terms: is a abnormal spleen iron level; is a decreased iron level
